GO Biological Process Annotations 2025
Organism: Homo sapiens
Source: Harmonizome
curated annotations of genes with biological processes

EGR1, SLIT2, SOX9 (cellular response to heparin; Any process that results in a change in state or activity of a cell (in terms of movement, secretion, enzyme production, gene expression, etc.) as a result of a heparin stimulus. (Gene Ontology, GO_0071504))
PRDX3 (peptidyl-cysteine oxidation; The oxidation of peptidyl-cysteine to peptidyl-L-cysteine sulfinic acid or peptidyl-L-cysteine sulfenic acid. (Gene Ontology, GO_0018171))
EGLN2, OGFOD1, P3H2, P4HB (peptidyl-proline hydroxylation; The hydroxylation of peptidyl-proline to form peptidyl-hydroxyproline. (Gene Ontology, GO_0019511))
DYSF (monocyte activation involved in immune response)
NANOS3 (negative regulation of muscle hyperplasia; Any process that stops, prevents, or reduces the frequency, rate, or extent of muscle hyperplasia. (Gene Ontology, GO_0014740))
CYB5R4, ENG, SLC11A2, TGFB3 (detection of oxygen; The series of events in which an oxygen stimulus is received by a cell and converted into a molecular signal. (Gene Ontology, GO_0003032))
SLC26A1, SLC26A11, SLC26A6, SLC26A7, SLC26A8 (oxalate transport; The directed movement of oxalate into, out of or within a cell, or between cells, by means of some agent such as a transporter or pore. Oxalate, or ethanedioic acid, occurs in many plants and is highly toxic to animals. (Gene Ontology, GO_0019532))
C1D, DDRGK1, SVBP, TIMP1, TIMP2 (regulation of metallopeptidase activity)
CFH, CR1, SUSD4, VSIG4 (regulation of complement activation, alternative pathway; Any process that modulates the frequency, rate or extent of the alternative pathway of complement activation. (Gene Ontology, GO_0030451))
EIF2AK2, KCNK13 (regulation of inflammasome-mediated signaling pathway)
ACTN3, MLDHR, MLXIPL, PPIF, TRAP1 (negative regulation of cellular respiration; Any process that stops, prevents or reduces the frequency, rate or extent of cellular respiration. (Gene Ontology, GO_1901856))
PRMT1, PRMT5, PRMT7, PRMT8 (peptidyl-arginine methylation; The addition of a methyl group to an arginine residue in a protein. (Gene Ontology, GO_0018216))
BMPR1A (regulation of cardiac ventricle development)
AQP8, CFTR, CLDN18, MINDY4, SLC26A6, SLC5A1 (epithelial fluid transport; The directed movement of fluid across epithelia. (Gene Ontology, GO_0042045))
CEP63, GPS2, PARP10, PLAA (negative regulation of protein K63-linked ubiquitination; Any process that stops, prevents or reduces the frequency, rate or extent of protein K63-linked ubiquitination. (Gene Ontology, GO_1900045))
RNF126, UBR4, UBR5, VCP (cytoplasm protein quality control)
PAX2, PAX8, SOX8, SOX9 (metanephric nephron tubule formation; The developmental process pertaining to the initial formation of a metanephric nephron tubule from unspecified parts. A metanephric nephron tubule is an epithelial tube that is part of a nephron in the metanephros. (Gene Ontology, GO_0072289))
AURKB, CHMP4C, VPS4A, ZFYVE19 (mitotic cytokinesis checkpoint signaling)
APOA4, GPX3, MGST1 (response to lipid hydroperoxide; Any process that results in a change in state or activity of a cell or an organism (in terms of movement, secretion, enzyme production, gene expression, etc.) as a result of a lipid hydroperoxide stimulus. Lipid hydroperoxide is the highly reactive primary oxygenated products of polyunsaturated fatty acids. (Gene Ontology, GO_0006982))
PLA2G1B (activation of phospholipase A2 activity; Any process that initiates the activity of the inactive enzyme phospholipase A2. (Gene Ontology, GO_0032431))
KYNU (anthranilate metabolic process; The chemical reactions and pathways involving anthranilate (2-aminobenzoate). (Gene Ontology, GO_0043420))
AP2A1, AP2A2, AP2B1, AP2M1, AP2S1 (postsynaptic neurotransmitter receptor internalization)
LARS1, QARS1 (glutaminyl-tRNA aminoacylation; The process of coupling glutamine to glutaminyl-tRNA, catalyzed by glutaminyl-tRNA synthetase. In tRNA aminoacylation, the amino acid is first activated by linkage to AMP and then transferred to either the 2'- or the 3'-hydroxyl group of the 3'- adenosine residue of the tRNA. (Gene Ontology, GO_0006425))
GCC2, TBC1D14 (recycling endosome to Golgi transport; The directed movement of substances from recycling endosomes to the Golgi. (Gene Ontology, GO_0071955))
ABCB4 (response to ether; Any process that results in a change in state or activity of a cell or an organism (in terms of movement, secretion, enzyme production, gene expression, etc.) as a result of a ether stimulus. (Gene Ontology, GO_0045472))
FCER1A (hypersensitivity; An inflammatory response to an exogenous environmental antigen or an endogenous antigen initiated by the adaptive immune system. (Gene Ontology, GO_0002524))
UBE4B (granzyme-mediated apoptotic signaling pathway; A series of molecular signals induced by granzymes which triggers the apoptotic death of a cell. The pathway starts with reception of a granzyme signal, and ends when the execution phase of apoptosis is triggered. Granzymes are serine proteases that are secreted by cytotoxic T cells and natural killer cells to induce apoptosis in target cells. (Gene Ontology, GO_0008626))
KHK (response to disaccharide; Any process that results in a change in state or activity of a cell or an organism (in terms of movement, secretion, enzyme production, gene expression, etc.) as a result of a disaccharide stimulus. (Gene Ontology, GO_0034285))
FUZ, GREM2, IFT122, ZNF281 (embryonic body morphogenesis; The process in which the anatomical structures of the embryonic soma are generated and organized. (Gene Ontology, GO_0010172))
ADAM8, DAPK2 (positive regulation of eosinophil migration; Any process that activates or increases the frequency, rate or extent of eosinophil migration. (Gene Ontology, GO_2000418))
